HIV-1 M:H_VI991: curated Gene Ontology annotations
Source: UniProt-GOA
Evidence codes: ISS sequence or structural similarity

clathrin-dependent endocytosis of virus by host cell (biological process, GO:0075512)
- env (Envelope glycoprotein gp160): involved in, ISS

fusion of virus membrane with host plasma membrane (biological process, GO:0019064)
- env: involved in, ISS

viral protein processing (biological process, GO:0019082)
- env: involved in, ISS

virion attachment to host cell (biological process, GO:0019062)
- env: involved in, ISS

host cell plasma membrane (cellular component, GO:0020002)
- env: located in, ISS
- gag (Gag polyprotein): located in, ISS

virion membrane (cellular component, GO:0055036)
- gag: located in, ISS
